Organism: Mus musculus
Source: miEAA, miRTarBase mature

microRNAs (19):
mmu-miR-204-5p, mmu-miR-211-5p, mmu-miR-216a-5p, mmu-miR-216b-5p, mmu-miR-343, mmu-miR-3473c, mmu-miR-466d-5p, mmu-miR-466h-5p, mmu-miR-466i-5p, mmu-miR-466j, mmu-miR-466k, mmu-miR-466l-5p, mmu-miR-466m-5p, mmu-miR-466n-5p, mmu-miR-5123, mmu-miR-592-5p, mmu-miR-669b-5p, mmu-miR-669m-5p, mmu-miR-669n

microRNA set: Pgm5
